# COG1-CDG ORPHA:263508

Organism: Homo sapiens
Source: Enrichr library Orphanet Augmented 2021
Set type: genes associated with a disease
Resource: http://www.orphadata.org/

Genes (101):
- AC138969
- ARHGAP1 (Rho GTPase activating protein 1)
- ATG9A (autophagy related 9A)
- BBS1 (Bardet-Biedl syndrome 1)
- BBS2 (Bardet-Biedl syndrome 2)
- C2CD2L (C2CD2 like)
- CABIN1 (calcineurin binding protein 1)
- CALCOCO1 (calcium binding and coiled-coil domain 1)
- CAMTA2 (calmodulin binding transcription activator 2)
- CASTOR3P (CASTOR family member 3, pseudogene)
- CBFA2T2 (CBFA2/RUNX1 partner transcriptional co-repressor 2)
- CCDC57 (coiled-coil domain containing 57)
- CCNL2 (cyclin L2)
- COG1 (component of oligomeric golgi complex 1)
- CRTC1 (CREB regulated transcription coactivator 1)
- CRTC3 (CREB regulated transcription coactivator 3)
- CRY2 (cryptochrome circadian regulator 2)
- CSNK1D (casein kinase 1 delta)
- CUL9 (cullin 9)
- DCAF5 (DDB1 and CUL4 associated factor 5)
- DIP2A (DIP2 acetate--CoA ligase A)
- DIS3L2 (DIS3 like 3'-5' exoribonuclease 2)
- DMAP1 (DNA methyltransferase 1 associated protein 1)
- DPH1 (diphthamide biosynthesis 1)
- EPS15L1 (epidermal growth factor receptor pathway substrate 15 like 1)
- EXOC7 (exocyst complex component 7)
- EZH1 (enhancer of zeste 1 polycomb repressive complex 2 subunit)
- FAM120B (family with sequence similarity 120 member B)
- FBXO31 (F-box protein 31)
- FHIP2B (FHF complex subunit HOOK interacting protein 2B)
- FLYWCH1 (FLYWCH-type zinc finger 1)
- GBF1 (golgi brefeldin A resistant guanine nucleotide exchange factor 1)
- GDI1 (GDP dissociation inhibitor 1)
- GGA3 (golgi associated, gamma adaptin ear containing, ARF binding protein 3)
- GOLGA1 (golgin A1)
- GPATCH8 (G-patch domain containing 8)
- IQSEC1 (IQ motif and Sec7 domain ArfGEF 1)
- KCTD13 (potassium channel tetramerization domain containing 13)
- KIAA0319L (KIAA0319 like)
- LENG8 (leukocyte receptor cluster member 8)
- LRRC37A2 (leucine rich repeat containing 37 member A2)
- LTBP3 (latent transforming growth factor beta binding protein 3)
- MAN2A2 (mannosidase alpha class 2A member 2)
- MAN2B2 (mannosidase alpha class 2B member 2)
- MAPK8IP3 (mitogen-activated protein kinase 8 interacting protein 3)
- MAU2 (MAU2 sister chromatid cohesion factor)
- MECP2 (methyl-CpG binding protein 2)
- MED15 (mediator complex subunit 15)
- MEF2D (myocyte enhancer factor 2D)
- MLLT6 (MLLT6, PHD finger containing)
- MZF1 (myeloid zinc finger 1)
- NCOA6 (nuclear receptor coactivator 6)
- NISCH (nischarin)
- NPIPA1 (nuclear pore complex interacting protein family member A1)
- NPIPB5 (nuclear pore complex interacting protein family member B5)
- PACS1 (phosphofurin acidic cluster sorting protein 1)
- PHF1 (PHD finger protein 1)
- PHF12 (PHD finger protein 12)
- PI4KA (phosphatidylinositol 4-kinase alpha)
- PI4KB (phosphatidylinositol 4-kinase beta)
- PIGG (phosphatidylinositol glycan anchor biosynthesis class G (EMM blood group))
- PLA2G6 (phospholipase A2 group VI)
- POMT1 (protein O-mannosyltransferase 1)
- PPIL2 (peptidylprolyl isomerase like 2)
- R3HDM2 (R3H domain containing 2)
- RABL2A (RAB, member of RAS oncogene family like 2A)
- RABL2B (RAB, member of RAS oncogene family like 2B)
- RNF216 (ring finger protein 216)
- SAFB2 (scaffold attachment factor B2)
- SEC31B (SEC31 homolog B, COPII component)
- SGSM2 (small G protein signaling modulator 2)
- SMARCC2 (SWI/SNF related BAF chromatin remodeling complex subunit C2)
- SMG6 (SMG6 nonsense mediated mRNA decay factor)
- SRRM2 (serine/arginine repetitive matrix 2)
- STX16 (syntaxin 16)
- SUGP2 (SURP and G-patch domain containing 2)
- SUPT6H (SPT6 homolog, histone chaperone and transcription elongation factor)
- SYVN1 (synoviolin 1)
- TBC1D17 (TBC1 domain family member 17)
- TCF25 (TCF25 ribosome quality control complex subunit)
- TECPR1 (tectonin beta-propeller repeat containing 1)
- TMEM94 (transmembrane protein 94)
- TOM1L2 (target of myb1 like 2 membrane trafficking protein)
- TRIM66 (tripartite motif containing 66)
- TSPYL2 (TSPY like 2)
- TTLL3 (tubulin tyrosine ligase like 3)
- TUBG2 (tubulin gamma 2)
- TUBGCP6 (tubulin gamma complex component 6)
- UBE3B (ubiquitin protein ligase E3B)
- VAMP2 (vesicle associated membrane protein 2)
- VPS11 (VPS11 core subunit of CORVET and HOPS complexes)
- VPS39 (VPS39 subunit of HOPS complex)
- VPS53 (VPS53 subunit of GARP complex)
- ZBTB4 (zinc finger and BTB domain containing 4)
- ZER1 (zyg-11 related cell cycle regulator)
- ZNF142 (zinc finger protein 142)
- ZNF276 (zinc finger protein 276)
- ZNF337 (zinc finger protein 337)
- ZNF592 (zinc finger protein 592)
- ZSWIM8 (zinc finger SWIM-type containing 8)
- ZZEF1 (zinc finger ZZ-type and EF-hand domain containing 1)
